Methoprene
Homo sapiens, DSigDB

Evidence: ChEMBL activity

Targets (1):
- TDP1 (tyrosyl-DNA phosphodiesterase 1): Potency 15848.9 nM
